Organism: Mus musculus
Source: miEAA, GO Annotations indirect mature

microRNAs (59):
- mmu-miR-291a-5p
- mmu-miR-298-5p
- mmu-miR-669f-3p
- mmu-miR-709
- mmu-miR-302a-3p
- mmu-miR-302b-3p
- mmu-miR-328-3p
- mmu-miR-673-3p
- mmu-miR-331-3p
- mmu-miR-509-5p
- mmu-miR-486a-5p
- mmu-miR-1960
- mmu-miR-291b-5p
- mmu-miR-674-5p
- mmu-miR-5125
- mmu-miR-126a-5p
- mmu-miR-665-3p
- mmu-miR-295-3p
- mmu-miR-1968-5p
- mmu-miR-34b-5p
- mmu-miR-294-3p
- mmu-miR-486b-5p
- mmu-miR-105
- mmu-miR-409-3p
- mmu-miR-148b-3p
- mmu-miR-15a-5p
- mmu-miR-541-5p
- mmu-miR-155-5p
- mmu-miR-181a-5p
- mmu-miR-684
- mmu-miR-3074-1-3p
- mmu-miR-302d-3p
- mmu-miR-152-3p
- mmu-miR-511-5p
- mmu-miR-876-5p
- mmu-miR-3572-3p
- mmu-miR-1195
- mmu-miR-532-5p
- mmu-miR-3089-5p
- mmu-miR-181c-5p
- mmu-miR-1927
- mmu-miR-3110-5p
- mmu-miR-291a-3p
- mmu-miR-335-5p
- mmu-miR-150-5p
- mmu-miR-3058-5p
- mmu-miR-712-5p
- mmu-miR-1199-5p
- mmu-miR-181b-5p
- mmu-miR-3473d
- mmu-miR-3473c
- mmu-miR-425-5p
- mmu-miR-324-3p
- mmu-miR-148a-3p
- mmu-miR-5127
- mmu-miR-181d-5p
- mmu-miR-378a-3p
- mmu-miR-3103-3p
- mmu-miR-365-3p

microRNA set: MHC class I protein binding (GO:0042288)
